Organism: Homo sapiens
Source: Alliance of Genome Resources disease annotations
Evidence codes: IAGP association of genotype and phenotype

Associated genes (1):
- CTSF (cathepsin F): implicated, IAGP

Disease: neuronal ceroid lipofuscinosis 13
A neuronal ceroid lipofuscinosis that is characterized by autosomal recessive inheritance with adult onset of progressive cognitive decline and motor dysfunction leading to dementia and often early death and has material basis in homozygous or compound heterozygous mutation in the CTSF gene on chromosome 11q13.
Identifier: DOID:0110727
Synonyms: CLN13; CTSF-RELATED CONDITION; neuronal ceroid lipofuscinosis 13 Kufs type
Parent terms: is a autosomal recessive disease; is a neuronal ceroid lipofuscinosis
